Compound: SKF-97263
Species: Homo sapiens
Database: Probes & Drugs

Targets (4):
- PI4KB (phosphatidylinositol 4-kinase beta): biochemical pActivity 4.42
- PI4K2A (phosphatidylinositol 4-kinase type 2 alpha): biochemical pActivity 4.42
- PI4K2B (phosphatidylinositol 4-kinase type 2 beta): biochemical pActivity 4.42
- PI4KA (phosphatidylinositol 4-kinase alpha): biochemical pActivity 4.42
